Organism: Caenorhabditis elegans
Source: WormEnrichr library GO Biological Process AutoRIF
Set type: genes linked to the term through PubMed papers that mention both

Genes (50):
- nlg-1 (Carboxylesterase type B domain-containing protein;Neuroligin-1)
- sdn-1 (Syndecan;putative syndecan)
- unc-40 (Netrin receptor unc-40)
- max-2 (Serine/threonine-protein kinase max-2;non-specific serine/threonine protein kinase)
- unc-3 (Transcription factor unc-3)
- hst-3.1 (Sulfotransferase domain-containing protein)
- cbp-1 (Protein cbp-1)
- pha-4 (Defective pharyngeal development protein 4)
- egl-1 (Programmed cell death activator egl-1)
- mnm-2 (Zinc finger protein mnm-2)
- dmd-3 (Doublesex- and mab-3-related transcription factor dmd-3)
- vang-1 (Vang-like protein)
- daf-2 (Insulin-like receptor subunit beta;Protein kinase domain-containing protein;receptor protein-tyrosine kinase)
- unc-6 (Netrin unc-6)
- unc-25 (Glutamate decarboxylase;Glutamate decarboxylase 1)
- vab-1 (Ephrin receptor 1)
- unc-86 (Transcription factor unc-86)
- sam-10 (Single-stranded DNA-binding protein homolog sam-10)
- lim-6 (LIM/homeobox protein lim-6)
- hst-3.2 (Sulfotransferase domain-containing protein)
- unc-101 (AP-1 complex subunit mu-1-I;MHD domain-containing protein)
- hlh-17 (Helix-loop-helix protein 17)
- mls-2 (Homeobox protein mls-2)
- ppk-1 (PIPK domain-containing protein)
- tph-1 (Biopterin-dependent aromatic amino acid hydroxylase family profile domain-containing protein)
- lin-23 (F-box domain-containing protein;F-box/WD repeat-containing protein lin-23)
- hif-1 (Hypoxia-inducible factor 1;PAS domain-containing protein)
- unc-73 (CRAL-TRIO domain-containing protein;DH domain-containing protein;Rho guanine nucleotide exchange factor 26;Triple functional domain protein)
- eat-4 (Major facilitator superfamily (MFS) profile domain-containing protein;putative vesicular glutamate transporter eat-4)
- unc-34 (VASP tetramerization domain-containing protein;VASP_tetra domain-containing protein;WH1 domain-containing protein)
- vglu-2 (Major facilitator superfamily (MFS) profile domain-containing protein)
- vab-3 (Paired box protein 6 homolog)
- unc-33 (Amidohydrolase-related domain-containing protein;Protein unc-33)
- lig-4 (DNA ligase IV)
- ceh-22 (Homeobox domain-containing protein;Homeobox protein ceh-22)
- ced-10 (Ras-related protein ced-10)
- ina-1 (Integrin alpha ina-1)
- unc-5 (Netrin receptor unc-5)
- anc-1 (Calponin-homology (CH) domain-containing protein;KASH domain-containing protein;Nuclear anchorage protein 1)
- pha-2 (Homeobox protein HEX homolog pha-2)
- mbr-1 (Mblk-1-related factor 1)
- dig-1 (Mesocentin)
- madd-2 (E3 ubiquitin-protein ligase TRIM9)
- nab-1 (Neurabin-1)
- dgn-1 (Dystroglycan 1)
- ptr-10 (SSD domain-containing protein)
- prk-2 (Serine/threonine-protein kinase prk-2)
- prkl-1 (LIM zinc-binding domain-containing protein)
- tra-1 (Sex-determining transformer protein 1)
- dsh-1 (DiSHevelled related)

Gene list: regulation of neuron projection development (GO:0010975)
